LCAT (Homo sapiens): relations recorded in curated interaction databases

LCAT interacts with A2M (BioGRID/HPRD) [PMID 11435418]; APOA1 (IntAct/DIP/BioGRID/HPRD) [PMID 1587806, 1644835, 3104518, 4335615, 10026251, 10222237 and 2 more]; APOA2 (BioGRID) [PMID 3104518]; APOE (BioGRID) [PMID 15654758]; EXOSC10 (BioGRID) [PMID 15231747]; PIKFYVE (BioGRID) [PMID 26195816]; WFS1 (IntAct) [PMID 32814053].